PMC4393010 F13
Homo sapiens, Enrichr library PFOCR Pathways 2023

Study: PMC4393010
Set type: genes read from a pathway figure of a published paper
Resource: https://pfocr.wikipathways.org/

Genes (10):
GAPDH-PS15 MAL EDA RPIA LDHA RPE CIT GAPDH TKT CS
